Gene set: Human papillomavirus type 38b E6 protein (gene: E6)
Species: Homo sapiens
Database: Enrichr library Virus-Host PPI P-HIPSTer 2020
Set type: human proteins that interact, or are predicted to interact, with a virus or viral protein
Resource: http://phipster.org/

Genes (9):
- ATM (ATM serine/threonine kinase)
- BAG3 (BAG cochaperone 3)
- GRB2 (growth factor receptor bound protein 2)
- RB1 (RB transcriptional corepressor 1)
- RBL1 (RB transcriptional corepressor like 1)
- RBL2 (RB transcriptional corepressor like 2)
- SRC (SRC proto-oncogene, non-receptor tyrosine kinase)
- STAT1 (signal transducer and activator of transcription 1)
- STAT3 (signal transducer and activator of transcription 3)
